Gene set: hsa-miR-4756-5p
Species: Homo sapiens
Database: Harmonizome dataset TargetScan Predicted Conserved microRNA Targets
Link: http://www.targetscan.org/cgi-bin/targetscan/vert_70/targetscan.cgi?mirg=hsa-miR-4756-5p
Set type: microRNA
Association: target gene-microRNA associations predicted using conserved miRNA seed sequences
Measurement: association by computational motif search

Genes (292):
ARL5A, DOP1B, OPA3, ATP6V0D1, DTX1, NIT1, NDST2, DLGAP4, ABCG4, SWT1, ADAMTS4, GAL3ST3, OTULIN, NGF, PHF8, SAMD4A, ABHD4, LRRC20, UBE2D3, HOXC10, TGOLN2, TNRC6B, KLHL9, RUNX1T1, PIANP,
C5orf63, TTLL4, GATAD2B, PARM1, DHX15, BAHD1, CXCR2, GABARAP, BZW1, ERLIN2, RASSF5, DCAF11, GPC6, PTPRO, UBE2Q1, RPRD2, FBXO27, ACVR2A, TTC4, PRKAR1A, MTA2, SLMAP, C20orf96, GUCA1A, IL2RG,
CBX5, MBD6, DMBX1, SUSD6, UBE3A, SYNGR3, ACADSB, DLG3, QKI, RTKN, SLC30A7, DUSP16, NRIP3, MARCHF10, FRAT1, DLGAP2, NAV2, KCTD16, DLX3, ANTXR1, OSCAR, DDN, CDCA5, UPK2, PPP2R5D,
C12orf43, TUFT1, CTXN1, IKBKE, FOXO4, NHLH1, CCDC87, ATP1B2, DMWD, CCL11, CEP128, ARHGDIB, ITM2C, CACNA1E, LRRC59, TPM3, ZMYM3, HPCA, SMARCD1, MEF2D, KCNE5, IMPDH1, PRAF2, F11R, ENOX2,
VEGFA, VAPB, SUPT5H, CMTM4, CADM3, RNASEH2C, DAPK1, MNT, KCNC4, AP2A1, KIAA1210, ITGA5, MYRF, IFFO2, MYH14, TTC1, SLC22A17, CDK2AP2, NOVA2, SFXN2, ERF, SURF4, PMM2, COXFA4L2, RASL10B,
THTPA, ARK2C, SINHCAF, PDLIM5, MARK2, ITGAL, RHBDL3, NLGN3, BICDL1, FAM131B, CXCR3, JPH4, SLC26A9, GGCX, ABI3BP, ASB15, TMPPE, TIMP3, BARX2, LASP1, FXR2, XKR8, SLC2A3, GALNT6, KRTAP10-9,
TSPAN9, HSPBP1, SMTNL2, ANKRD23, ELF3, TPPP3, ATOSB, TFEB, WNT1, ELL, RETREG2, SEPTIN3, LY6G5C, ORAI3, ABLIM1, BCAM, AIF1L, PGAM1, AKT3, TRIM3, EBF4, CACNG4, DBP, PAX8, HOXC6,
TOMM40, CHRM1, ZBTB7B, MED13, SMG5, GALNT16, NR1H2, LENG8, PTPN3, PCIF1, ATOH8, SUFU, C2CD2L, TEKTL1, TNS1, BCL2L1, UQCC1, EFNA3, AGBL5, RAB11B, PIK3R3, GNAT1, FKBP8, CSNK1G1, SYT11,
KCNK15, TTYH2, VCP, CBX6, GLIS2, MED1, IGFBP5, SZRD1, CDH24, DEDD, PSD3, STARD3, SPOCK2, AGFG2, MVB12B, NOL4L, AGRN, ANKRD28, PICK1, DNAJB2, KPNA6, HRH3, ARHGAP19, ZNF710, BSN,
ZNF541, CSRNP3, ELFN2, TEAD3, GNB4, AGAP2, MLEC, EFNB1, SYP, SLC17A5, RGS3, CHTF8, ATXN7L3, TBC1D13, CDC42SE1, PIGR, IQSEC2, KRT80, MMP19, HELZ2, HTT, ST7L, BTBD9, SYT13, ANKRD52,
C6orf89, MAP3K3, PAPPA, RBMS1, PRR3, ADGRL1, ZFX, SSPN, FOXP4, ARC, LZTS1, KATNIP, CYB5R5, WASF2, VAX1, CBX2, GIGYF2, DUSP7, ATXN1, MAFG, IDS, VPS53, FRS2, MSI1, GPR173,
SOX13, TAP2, LDLRAD2, ASIC1, STIMATE, CNP, MTMR3, KCNA6, LYNX1, KSR2, NFIX, WDTC1, POU2F1, NMT1, RNF222, CTDSP2, RIMS4
